# exit from mitosis

Organism: Homo sapiens
Source: miEAA, miRPathDB GO Biological process mature

microRNAs (1):
- hsa-miR-452-5p
